cyclin-dependent protein kinase activity
Bos taurus, Gene Ontology annotations

Cyclin-dependent catalysis of the phosphorylation of an amino acid residue in a protein, usually according to the reaction: a protein + ATP = a phosphoprotein + ADP.

Identifier: GO:0097472
Parent terms: is a protein kinase activity
Child terms with annotated genes: cyclin-dependent protein serine/threonine kinase activity (30)
Aspect: molecular function
Evidence codes: IEA electronic annotation; ISS sequence or structural similarity

Genes annotated directly (2):
- CDK2 (cyclin dependent kinase 2): enables, ISS
- CDK10 (cyclin dependent kinase 10): enables, IEA

Further genes annotated to more specific terms (28):
- CDK16 (cyclin dependent kinase 16)
- CDK12 (cyclin dependent kinase 12)
- CDK5 (cyclin dependent kinase 5)
- CDK8 (cyclin dependent kinase 8)
- CDK11 (cyclin dependent kinase 11)
- CDK17 (cyclin dependent kinase 17)
- CDK13 (cyclin dependent kinase 13)
- CDK1 (cyclin dependent kinase 1)
- CDKL3 (cyclin dependent kinase like 3)
- CDK6 (cyclin dependent kinase 6)
- CDKL1 (cyclin dependent kinase like 1)
- CCND3 (cyclin D3)
- CDKL5 (cyclin dependent kinase like 5)
- CDK19 (cyclin dependent kinase 19)
- MOK (MOK protein kinase)
- CDK14 (cyclin dependent kinase 14)
- CDKL4 (cyclin dependent kinase like 4)
- CDKL2 (cyclin dependent kinase like 2)
- CDK20 (cyclin dependent kinase 20)
- CDK18 (cyclin dependent kinase 18)
- CDK9 (cyclin dependent kinase 9)
- A0ABI0P3N8
- CDK4 (cyclin dependent kinase 4)
- G3MX00
- CDK7 (cyclin dependent kinase 7)
- CDK15 (cyclin dependent kinase 15)
- VRK3 (VRK serine/threonine kinase 3)
- CDK3 (cyclin dependent kinase 3)
